GO term: microtubule nucleation by interphase microtubule organizing center
Species: Bos taurus
Database: Gene Ontology annotations
Description: The 'de novo' formation of a microtubule by the interphase microtubule organizing center during interphase, the stage of cell cycle between successive rounds of chromosome segregation.
Identifier: GO:0051415
Synonyms: IMTOC-mediated microtubule nucleation during interphase; interphase microtubule nucleation by interphase microtubule organising centre; interphase microtubule nucleation by interphase microtubule organizing center; interphase microtubule organizing center-mediated microtubule nucleation during interphase; microtubule nucleation during interphase by IMTOC; microtubule nucleation during interphase by interphase microtubule organizing center
Parent terms: is a microtubule nucleation by microtubule organizing center
Aspect: biological process
Evidence codes: IBA biological aspect of ancestor

Genes annotated directly (1):
- MZT1 (mitotic spindle organizing protein 1): involved in, IBA
